# positive regulation of cobalamin catabolic process

Organism: Homo sapiens
Source: Gene Ontology annotations
Aspect: biological process
Evidence codes: IDA direct assay; IEA electronic annotation

Any process that activates or increases the frequency, rate or extent of a cobalamin (vitamin B12) catabolic process.

Genes annotated directly (1):
- CLYBL (citramalyl-CoA lyase): involved in, IDA PMID:29056341; IEA

Identifier: GO:0106121
Parent terms: is a positive regulation of metabolic process; is a regulation of cobalamin catabolic process
Regulates: positively regulates cobalamin metabolic process
